# Epilepsy

Organism: Homo sapiens
Source: Harmonizome dataset DISEASES Curated Gene-Disease Association Evidence Scores 2025
Set type: disease
Association: gene-disease associations by integrating evidence from manual literature curation
Measurement: association by literature curation

A brain disorder characterized by episodes of abnormally increased neuronal discharge resulting in transient episodes of sensory or motor neurological dysfunction, or psychic dysfunction. These episodes may or may not be associated with loss of consciousness or convulsions.. A disorder characterized by recurrent episodes of paroxysmal brain dysfunction due to a sudden, disorderly, and excessive neuronal discharge. Epilepsy classification systems are generally based upon: (1) clinical features of the seizure episodes (e.g., motor seizure), (2) etiology (e.g., post-traumatic), (3) anatomic site of seizure origin (e.g., frontal lobe seizure), (4) tendency to spread to other structures in the brain, and (5) temporal patterns (e.g., nocturnal epilepsy) (MeSH).|A disorder characterized by recurrent seizures (Experimental Factor Ontology, EFO_0000474)

Genes (309):
JRK, FOXG1, MICAL1, GABBR2, TP53RK, GAL, PIGK, UGP2, NBEA, ZEB2, CNTNAP2, KCNB1, MDH2, SCARB2, PACS2, TIAM1, CACNA1E, CACNA1D, CACNA1C, CACNA1B, PRICKLE1, PRICKLE2, PIGH, PIGF, PIGB,
PIGA, SRPX2, RNF13, DNM1, ARV1, ATP6V1A, ALDH7A1, SLC6A1, CCDC88A, SIK1, SCN2A, SEMA6B, CELF2, THAP11, CACNA1A, CACNA1H, SCAF4, OTUD6B, NRROS, CACNB4, GNAO1, PNKP, PIGP, RTN4IP1, CPSF3,
MTHFS, SMC1A, NECAP1, LGI1, NAPB, EPM2A, RNF2, ROGDI, CAD, SEPSECS, MEF2C, GUF1, DENND5A, EML1, MED11, GRIA2, GABRA2, GABRA3, GABRA1, GABRA5, ATN1, NAGA, NPRL2, NPRL3, GOSR2,
WASF1, RBMX, CDK19, PIGN, VPS50, KCNQ3, KCNQ2, BRAT1, GOT2, SUOX, STX1B, SLC2A1, SLC1A2, SLC1A4, KIF5A, ACTL6B, NCDN, KCND2, FBXO28, CDKL5, SLC35A3, SLC35A2, HTRA2, CNNM2, VARS1,
MARCHF6, GON7, SARS1, LNPK, NARS1, QARS1, PLPBP, AARS1, FZR1, ARX, USP7, SPTAN1, YIPF5, TUBGCP2, ZNF526, TBC1D24, HID1, SAMD12, HCN4, HCN2, HCN1, CUL3, PAK1, FAR1, AP2M1,
RHOBTB2, GNAI1, SYNJ1, GABRB2, ATP6AP2, TPRKB, NTRK2, PIGU, PIGT, PIGS, SNIP1, GLS, AP3B2, ST3GAL5, ST3GAL3, OSGEP, SLC12A5, KCNT1, PRRT2, PLCB1, SLC9A6, DMXL2, NHLRC1, PI4K2A, PARS2,
NSF, OXR1, STXBP1, DEPDC5, PIGQ, KCNC2, TRAPPC10, HDAC4, YEATS2, DHDDS, KCNMA1, SV2A, CACNA2D1, DLL1, IER3IP1, PHF21A, SLC32A1, YRDC, HNRNPU, CPA6, DIAPH1, WDR4, PHF6, CERS1, ATIC,
KCNC1, GABRD, CLPB, ZNHIT3, LMNB2, LAGE3, ATP6V0A1, CUX2, FRRS1L, KCNK4, EFHC1, CNPY3, GRIN1, SLC13A5, GABRB3, GABRB1, SYN1, PNPO, KCNT2, PCDH19, SCN1B, SLC38A3, DCX, EEF1A2, RAPGEF2,
WWOX, CYFIP2, KCNA2, NUP107, ADSL, ADRA2B, PPP3CA, VPS13A, NACC1, TRAPPC6B, PHACTR1, UFSP2, SCN1A, UBA5, VPS53, PCDH12, CHKA, SLC45A1, DALRD3, SLC31A1, UGDH, RELN, CHRNA2, CHRNA4, PTPN23,
SCN9A, EXT2, TRAK1, DOCK7, YWHAG, GLUL, NSRP1, GRIN2D, EXOC8, EXOC7, CNTN2, MAST3, DEAF1, ITPA, TMEM222, EIF2S3, GRM7, TSC2, CSNK2B, CSTB, TCF4, NEUROD2, SLC25A22, CRELD1, POLG,
GAD1, P4HTM, GRIN2A, GRIN2B, CHD5, CHD2, CLCN2, CLCN3, CPLX1, ATP1A1, ATP1A2, ATP1A3, ATP2A2, SNF8, CHRNB2, TPP1, SCN8A, ABCA2, PRDM8, SETD1B, SETD1A, CLN8, PUM1, KCNJ10, FGF12,
FGF13, PPFIBP1, IRF2BPL, TRAPPC2L, SCN3A, ARHGEF9, TNRC6A, BCKDK, AGO1, WDR73, WDR45B, ARFGEF1, RORA, RORB, ATP6V0C, ASAH1, CLN5, ALG14, ALG13, TSC1, KCTD7, ADAM22, CASR, GRIK2, GABRG2,
SLC7A6OS, TIMM50, SZT2, NUP133, KCNH1, KCNH5, CACNA2D2, TRPM3, MTOR
